NFE2L2 (NFE2 like bZIP transcription factor 2)
Homo sapiens, ChEA3, GTEx co-expression library

Content: the 300 genes whose expression follows the factor's most closely across GTEx samples

Co-expressed genes (300):
CLCA2, MPZL2, ZBTB7C, NMU, TPRXL, RAB25, PROM2, S100A16, ZNF185, LY6D, GSTP1, PGM2, S100A14, RHOV, C6orf132, RIPK4, RARG, MAL2, MAB21L4, EVPL, SACK1H, IQANK1, TMOD3, DSG1-AS1, GRHL3,
GPR87, CAPN1, EVPLL, CDCP1, PTK6, LAD1, EPHA1, ZDHHC5, EPHA2, CPNE3, RAET1E, AQP3, TRIM16, PPL, CRYBG2, TTC22, IGSF3, GRHL1, BARX2, TMEM40, SLC25A43, LINC00958, FABP5, TACSTD2, KLF5,
DSG3, CSTA, HES2, KRT5, FAM135A, EDAR, RAB38, CRABP2, SCEL, PLD2, PRRG4, SOX15, TP53AIP1, TMEM79, CAPNS2, SMAGP, CRYBG1, KLK11, ADH7, SEMA3F, MIR205HG, VPS4B, SOWAHC, PLEKHN1, A2ML1,
GSDMC, ENDOU, MAST4, SLK, PAX9, LYPD3, PKP3, RAB14, DUOXA1, TMEM184A, AMMECR1, GBP6, CTNND1, NIBAN2, KRT13, UGT1A7, ZDHHC13, C19orf33, KRT15, CALML3, DSC2, SERPINB13, PIGN, TMPRSS11BNL, TXN,
ABTB3, SFN, DUSP11, EPS8L1, C1orf116, RAB10, ESRP1, JUP, IL1RN, VSIG10L, ARF6, FAM110C, ALDH3B2, SH3GL1, CLIC3, TGM1, CELSR1, CLINT1, CD9, ESRP2, LINC02178, KLF3, GIPC1, GRHL2, NCCRP1,
S100A10, RELCH, IRF6, CSTB, PPP4R1, TRIM29, CCDC120, RAB11A, ANXA1, KRT4, PITX1, SACK1B, RHBDL2, GJB5, ZBTB5, TPRG1, RASSF10, TMPRSS11F, MEAK7, SEMA4B, CARD14, TTLL12, RCOR1, SPINK5, ALS2CL,
GLTP, NIPAL1, SULT2B1, NECTIN4, RAET1L, SPTLC1, TMPRSS11A, RHCG, GJB2, IVL, KLF8, PTPN13, GNAI3, CYSRT1, ZNF561, ARL4D, IL36R, CD164L2, GID8, TP63, BNIPL, PHACTR4, CNFN, MUC21, CSNK1A1,
CWH43, USH1G, TMPRSS11GP, SACK1C, OTOP3, PTBP3, VAV3, PGLYRP3, SERPINB2, FRRS1, STK24, ALDH3A1, PARD6G, DHRS1, LPAR6, SACK1A, PLD1, EMP1, MALL, SPINT1, KLK8, ZNF750, EHF, NCK1, TXNDC17,
FZD10, BICD2, S100A2, VANGL1, TFAP2C, RBBP8NL, ARFIP1, RCC2, PPP2R2A, TMEM154, SH2D4A, GNA15, SDC1, SPRR3, TBX6, RREB1, KLK13, IL18, IL20RB, SYPL1, EPS8L2, ARHGEF19, DAPL1, MTA2, EIF6,
FZD6, NIPAL2, EPHX3, SERTAD2, ZNF431, CERS3, EPN3, IPPK, TMPRSS11B, DSC3, SPRR1A, CAPN14, RNF223, ERBB2, KLK10, NECTIN1, KDF1, FGFBP1, THSD4, SLURP1, GRB7, PERP, RAET1G, AJUBA, RAB27B,
SLC71A2, EPIST, ATP10D, PADI1, ARHGEF5, REEP4, OR7E91P, HOXA1, PYM1, KRT78, SSH3, TGM3, P2RY1, RHOD, CBR3, TMTC3, GPR78, DTX2, SERPINB5, TMPRSS4, LPAR5, TBC1D10A, MAB21L3, ACOX3, ITPKC,
PRSS27, FRMD4B, HNRNPA1P33, CRNN, DGKA, ECM1, PPP1R13L, FTLP10, ZNF860, GPR157, GALNT1, KMT5A, TMPRSS11E, CTTNBP2NL, TWF1, FERMT1, MAL, RNF222, SIM2, GNG12, PKN2, LTB4R2, SACK1G, ZSWIM4, RNH1
